GO term: positive regulation of T cell receptor signaling pathway
Species: Rattus norvegicus
Database: Gene Ontology annotations
Description: Any process that activates or increases the frequency, rate or extent of signaling pathways initiated by the cross-linking of an antigen receptor on a T cell.
Identifier: GO:0050862
Synonyms: positive regulation of T cell receptor signalling pathway; positive regulation of T lymphocyte receptor signaling pathway; positive regulation of T lymphocyte receptor signalling pathway; positive regulation of T-cell receptor signaling pathway; positive regulation of T-lymphocyte receptor signaling pathway; positive regulation of T-lymphocyte receptor signalling pathway
Parent terms: is a regulation of T cell receptor signaling pathway; is a positive regulation of antigen receptor-mediated signaling pathway
Regulates: positively regulates T cell receptor signaling pathway
Aspect: biological process
Evidence codes: IBA biological aspect of ancestor; IDA direct assay; IEA electronic annotation; ISO sequence orthology; ISS sequence or structural similarity

Genes annotated directly (12):
- Ada (adenosine deaminase): acts upstream of or within, ISO
- Bcl10 (BCL10, immune signaling adaptor): involved in, ISS; IEA; ISO
- Cd226 (CD226 molecule): involved in, IBA; ISO
- Cd28 (Cd28 molecule): involved in, ISS; ISO
- Cd81 (Cd81 molecule): involved in, ISS; ISO
- Cyld (CYLD lysine 63 deubiquitinase): acts upstream of or within, ISO
- Fcer1g (Fc epsilon receptor Ig): involved in, IDA PMID:1714902
- Ikbkg (inhibitor of nuclear factor kappa B kinase regulatory subunit gamma): involved in, ISS; ISO
- Lipa (lipase A, lysosomal acid type): acts upstream of or within, ISO
- Prkd2 (protein kinase D2): involved in, ISS; IEA; ISO
- Taok3 (TAO kinase 3): involved in, ISS; IEA; ISO
- Trat1 (T cell receptor associated transmembrane adaptor 1): acts upstream of or within, ISO | involved in, IBA

Genes annotated directly: involved in, ISO (4):
Nectin2, Kcnn4, Cd86, Cd80

Genes annotated directly: involved in, IEA; ISO (4):
Ubr2, Ccr7, Rab29, Card11
